rabies
Homo sapiens, Harmonizome dataset DISEASES Text-mining Gene-Disease Association Evidence Scores

A viral infectious disease that results_in inflammation located_in brain or located_in spinal cord, has_material_basis_in Rabies virus, which is transmitted_by bite of an infected animal, or transmitted_by contact of mucous membranes with saliva of an infected animal. The infection has_symptom fever, has_symptom headache, has_symptom prickling or itching sensation at the site of bite, has_symptom anxiety, has_symptom confusion, has_symptom agitation, has_symptom delirium, has_symptom difficulty swallowing, has_symptom hydrophobia, and has_symptom paralysis. (Human Disease Ontology, DOID_11260)

Set type: disease
Association: gene-disease associations from automated text-mining of biomedical literature
Measurement: association by text-mining

Genes (136):
ZNF233, CAV2, ERVW-1, ZNF239, IGHV3-30, MNT, LEP, BCAS3, C21orf91, ABT1, PTGR2, MBP, ANP32B, GTPBP6, KPNA4, IFNA4, ARHGAP17, PSG2, CD4, DYNLL1, MARCHF8, TLR3, SYPL1, GPANK1, PSG5,
ALB, IL2, ABHD16A, ELP3, TUBA1C, NEDD4, MAFF, TES, CASS4, C1orf167, RNASET2, MED12, ZP4, CIAPIN1, IFNA1, DSTN, TECR, CAMK2A, NT5C, SERPINA5, MAP6, SLC25A16, OPA1, SPEN, ZP2,
CALB1, TNKS2, HOXD10, PVALB, RFX5, PAX3, RAB25, ANGPTL7, MX1, SLC25A18, LACTB, CD79A, IKBKE, TAB1, DCSTAMP, TPH2, RNH1, RBFOX1, GAS1, EPS15, ZP3, KLHL17, RAB1A, THY1, DCPS,
IRF3, SMTNL1, STAT1, GM2A, HOPX, RD3, OAS1, GLB1, FRS2, NGFR, IFITM1, MIR93, EZR, TNF, GLUL, PTPN4, MAG, MAST2, ACOT13, HTR2C, AIFM1, RNGTT, MID2, DNTT, CSF2,
CASP10, AGPS, GNLY, CHRNA1, GET4, CSF2RA, CR2, FES, IL1B, GCDH, FLNA, ISG15, SLC44A2, IGLV7-43, CXCL10, IFNG, ID3, OCLN, SYN1, TMEM11, CSN1S1, FICD, JPT1, IL1A, FASLG,
NDRG1, MYD88, CASP6, CCL18, NME1-NME2, RDX, EPB41, CANX, IRF7, FOXO4, CHAT
